# lateral intermediate part of entorhinal cortex

Organism: Homo sapiens
Source: Harmonizome dataset Allen Brain Atlas Prenatal Human Brain Tissue Gene Expression Profiles
Set type: tissue
Association: gene-tissue associations by differential expression of gene across tissues
Measurement: gene expression by microarray

High expression (1639):
HMGB4, PRR23A, F2RL1, SPO11, SLC25A53, DFFB, KCTD7, CFAP57, FMN1, SIRT6, MEP1A, FLT3LG, OR10H3, TTLL2, FRG2C, OVGP1, SLC13A2, HPX, RPL26L1, TCF20, ZNF497, DUOXA1, FRS3, MINDY3, GOLGA6C,
LOC100289143, NDUFS5P2, TFF1, PRDM10, NDUFS5P7, TOMM7, PCID2, COX6C, NBPF7P, ALS2CL, MAS1, LAMP3, C6orf141, MYO15B, ZNF398, ZNF879, RBPMS2, OR10K1, MYBPH, PAQR3, MYRIP, NKAPL, SOX18, MBD4, TP53TG3,
TNK2, ZNF252P, SLC4A10, USP43, CCDC117, CBX3P2, MAPK8IP3, SNX22, SELENOI, ZPR1, GDPD3, WAS, AMBP, VPS37A, LCMT2, UBXN2B, ALX3, NRG3, CD99P1, KRTAP9-2, NPSR1, ARHGEF38, ZDHHC19, NPBWR1, DEFB126,
B3GALT1, UMODL1, CRYGS, BOD1L1, RPL17P50, ITLN1, RALB, ZNF641, TGIF2LY, ZDHHC21, RBBP8NL, EME2, OR51G2, TBX10, ZNF789, SS18L2, ADAMTS20, ZNF607, MST1L, SPRY1, LOC100288560, FLJ45079, SCFD2, NDUFS5, RPSA,
COASY, ATG4A, SOSTDC1, MUC6, SCN3A, ACVR2A, HEPACAM2, TBCK, ZNF614, TAS2R41, PAK1IP1, ZNF697, YTHDF2, ADAMTSL5, FOXJ3, MIAT, SYK, TMEM89, MMP23A, ZNF35, DROSHA, DEFB128, ZCCHC7, LOC644794, ZNF611,
ZBTB12, ZNF683, CCL17, ADGB, ARHGEF33, BRD9, KRTAP20-3, APC, ATP5PDP3, LOC114224, ZNF689, MYH6, CLIC2, GRIN2D, SLA2, INHBE, PCYOX1L, PLCXD3, SLC39A14, SH2D1A, CCNP, OCM2, ESF1, SLITRK3, MYCL,
SEC24A, LINC02913, LINC01260, AGRP, OBSCN, KPLCE, LOC100131315, RPL26, LCN6, ALG11, PRY2, EEF2K, PATE3, KRTAP5-10, NUCB1, POTEA, ANO6, RAX2, GRIA2, OR52W1, ZNF570, PYHIN1, LOC646870, DEFB114, LOC389199,
HMGXB4, ODAM, ZNF674, IGF2BP2, TMIGD2, PPP1R27, GAST, CBFA2T2, DNAJC2, MATN1, CACNB2, TCL1A, OR51S1, TMEM139, KRTAP5-7, CNNM1, KCTD19, TMEM109, P2RY8, VCAN, ACKR3, DNTTIP2, KRTAP20-1, GPR19, FTCD,
SLC22A31, CAMSAP1, DENND3, DERL1, KLK9, NALCN, OR13A1, LRRC3, CELSR3, LARP1BP1, RPL14, BCAM, CETN1, FBF1, TTTY14, FER1L4, LOC100272216, TMEM239, TRAPPC11, FST, ZNF780B, C1QL3, FOXD3, SLC6A18, ZNF587,
LINC00310, ARCN1, ZNF415, NUTM2E, FZD1, NLGN3, ARHGAP21, TRPA1, CCDC7, C2orf81, SNORD14E, C20orf181, NYAP1, PIK3AP1, PDCL2, PDP1, POC5, MST1P2, AFP, HAAO, TIGD1, FLJ40288, NOXRED1, NUDT19, RETNLB,
PRKRIP1, ASNSD1, OR6M1, SAMD15, LINC00342, COP1, AP2A1, HHLA2, PDE4C, UBE4A, KRTAP21-1, SEC31B, LINC02875, LINC00847, ALKAL2, MST1, F7, RASAL2, GPR156, ZNF613, TAS2R9, RABEP1, SLC16A7, PCDHGA9, GPR179,
FLJ30679, FGF13, MRPS35, TMEM213, BAG3, RARG, DDX10, NUMB, VN1R64P, TRAPPC13, YY2, MIA2, PRKCG, KRTAP9-4, ZNF876P, LIG3, EQTN, OR4X2, GCNA, GOLGA1, SYT2, NLRP1, LOC100289290, CACNA1B, POLR2K,
OR5D14, CD24, DMTF1, ZNF772, ZNF596, ALPK3, MUC21, OR5K3, SLC22A20P, DUSP13B, ZNF541, CAMP, BMP10, FUT6, HAPLN2, CNGB1, TRGV5, TOPORS, KLHL31, RARS1, ZBTB8A, TGM5, SLC38A9, LOC100130507, ABHD10,
BMF, ZNF319, FLJ22184, ZNF205, CEP164, IFNA4, FBXO15, TRMT10C, RIN2, DNAH3, ARHGAP8, RPL34, IL4, TRIM15, ZFP3, MRPS5, ZNF436, PTPN4, NDUFB1, NEU3, LRIT2, RPS23, LOC400553, MS4A12, FRA10AC1,
FCF1, DENND1A, NXNL1, USP15, APRG1, DNASE1, NRIP2, ARPC3, LOC729222, CALCB, LALBA, COMMD6, USP41P, FOXQ1, SULT1C3, ZNF154, ZNF702P, KRTAP5-2, TGIF2LX, GALNT15, FLJ20518, UPF3B, CEBPZ, FAM209A, FLJ36848,
KRTAP10-5, SLC35A1, ZFP41, KIN, LRRC10, SPATA31H1, HSF2BP, SEC61G, ASB15, ACKR2, AHCTF1, ZNF625, RSPH6A, KMT2D, MINK1, C11orf86, SLC25A45, PFDN4, LPAR3, WDR97, PFDN1, GTF2F2, VWA5A, KIAA0825, WHR1B,
RNASE7, SRRM5, ARID3C, USF3, ACTRT1, RPS21, PLPPR4, LINC02880, GPR3, MARF1, SYNJ2, RPS27A, DLGAP2, GPR78, SOFU1, DPYD, FLG, LARS1, KIR2DL4, HSPB6, LOC388248, CPE, ZNF548, HELQ, HCAR2,
PUS7L, GPX5, SPON1, CEACAM19, BDKRB2, TBC1D31, ACTL8, PKD2L1, CLEC2A, MOS, IL27, CCDC57, DUSP9, TFAP2D, HOXD9, DND1P2, ZNF485, VCX3A, CARS2, MAGEC1, CELA2B, SIGLEC14, FAM209B, TNNT2, PRDM7,
CDKL3, WASF3, TNFRSF18, TMEM105, CYP2W1, MYBPC3, ACSM6, GARIN1B, PEX1, FGD6, JAK3, CTAGE1, ADGRB3, IPO8, CIMAP1D, TAF4B, MMP10, PHLPP2, HDX, MUSK, SNX12, RSRC2, PLXND1, ETFDH, TRPV3,
ZNRF2, CDH26, TCF23, FOXE3, CWC27, VPS50, MRGPRF, POU2F3, LOC731157, KRTAP10-6, FOXA2, LCE2C, TCL6, G3BP2, PLB1, GJA3, F8, IPO5, OTC, PKD1L2, AKR1D1, ZHX1, TMEM214, PUM3, FBXW10,
HNF4A, NOP58, PAPLN, GJB2, NRP2, PHAF1, NHERF2, ZNF83, H3C12, STARD8, XRN1, GABRG2, ANKRD49, STAT1, MYMK, ACTL9, TMEM87B, KRT28, OR2M3, DYRK1A, KLHL29, CWC15, TAFA1, MCEMP1, ATRNL1,
ADAM20, LSMEM2, WNT11, ORC4, TBC1D12, ARRB2, LRRC37A6P, TRPS1, VHRT, CELSR2, MMGT1, PTGDR, INTS2, EIF5, GRIA1, ZNF547, SPON2, TBC1D3P5, NBEAL1, ARL9, REPS2, CR1, SPPL2C, KGD4, HOXC5,
LOC100288233, PLIN4, CCL21, RNF216P1, CALML5, COX8C, KCNK4, C1QTNF9B, CPLX3, SFTPA1, ERLEC1P1, CYP2B6, NAT10, SLC47A1, FAM225B, RBMY1A3P, NABP1, LOC441666, FBXO38, FLJ37201, NDUFB4, ISM2, PCDH1, ORC5, IAPP,
MAFG-AS1, RPS25, SLC10A1, BAHD1, DNAI2, REXO1L1P, MAST2, PRELID3A, CFAP46, ADAMDEC1, PRSS42P, SATL1, ADRB3, PROX2, SEMG2, LRIT1, HTR2A, PRRX2, ZNF16, PERM1, BTBD1, DRC12, KBTBD11, CCN5, STAU2,
NOP10, ZNF460, RNF151, ENSA, TSPEAR, FGL2, C2CD5, NCOA7, ACKR5, SPDYE2, ATP11A, TRAF3, RPL13A, GLIS2, PODXL, DCUN1D4, CXCL8, AIRE, BEX3, KRT14, GFOD1, ZNF195, DNAJC12, ZNF233, NACAD,
ERCC8, ZNF496, TP53TG5, ATP5F1EP2, TRIM63, SLED1, RC3H2, PAX4, SEC14L3, GJB7, CIB3, SEMA3D, C11orf21, GAB4, GPR63, MON2, SESN3, ZNF700, CLDN11, HAS2, IKBKE, HIVEP3, KIDINS220, CHPF2, PCDHGB5,
LOC100132356, WRNIP1, SLC23A3, ANKRD33, KRTAP4-12, PADI6, C16orf96, OBI1, KRTAP4-2, PTGDS, APOBEC2, ANKRA2, ARB2A, MPHOSPH10, CTAGE6, DEFB136, LINC01312, PKD1P1, DDX50, CRX, STX19, MAGEA5P, LOC441728, TNFRSF10B, OR1S2,
SWSAP1, BTNL2, NUCB2, FRMD1, LCE3D, PRRC2C, EGR4, ZNF624, EPRS1, OGFOD1, GH1, CCR9, P2RX1, NOS1AP, SEPTIN7P9, TSSK1B, GNL3, OR10G2, ITGBL1, TRPV6, ZNF300P1, HSPA9, CLPSL1, ORM1, GAS2,
SPATA31D1, COL14A1, ZNF449, NAIF1, POLE, SCNN1D, SCARA5, GABRA6, ZNF585B, CD226, AREL1, ZNF165, ENPP7, CABP4, EPSTI1, SLAMF7, MRPS21, ADGRL2, KLHDC10, ODF4, RBP2, COX4I2, IFT56, PVRIG, POM121B,
MGC27345, VSIG1, KPRP, ZNF322P1, REM2, C11orf58, LEPR, KRTAP9-8, CAPN12, COPZ2, AUTS2, NOSTRIN, ANKRD2, UBA5, WDR3, NDUFA5, ADCK1, LACC1, ABL2, DEMA1, RALGAPB, GPR31, SLC6A20, RIOX1, GBP5,
LONRF2, C19orf67, PPP6R1, SHANK2, CADM3, PCNX4, ANKRD12, TPR, LOC100289230, ZNF615, SKOR1, ZNF34, NDUFAF7, CITED2, IFNL3, SPINDOC, LOC100132705, UCHL3, ATP5PB, ARHGAP39, SDCCAG8, DSC3, AMZ2P1, LOC728743, KRTAP5-8,
KRTAP19-6, ERCC5, ZNF354C, ADGRG3, HSF4, CCDC185, SYT16, MAP7, AOC4P, SYCN, ZNF582, MYEOV, FAM107B, AKAP14, PRSS47P, LOC440173, BROX, C2CD4A, TRIM74, KCNK12, CD86, SNORD22, RNF222, DOP1A, LMBRD2,
HOXB13, BICDL1, SLC22A6, ATOH7, DCSTAMP, SLU7, TNFSF13B, GID4, ANKRD36BP2, DISC1, ANKRD52, KLHL13, ZNF785, NPAS3, RS1, ZNF578, SAMD10, PRB3, GPR173, DKFZP434F142, CALM2, EFCAB5, KISS1, VAPB, LCE3E,
ENOX1, CHAD, GTF2IRD2P1, OR5M3, RNF113B, TMC8, UBL4B, STK32A, RPS29, GNGT1, DEFB123, LINC00261, CIMIP7, MEFV, LRRC20, ATG5, NUP210L, ZNF718, ZACN, OR5M8, FAXC, SECTM1, LTB4R2, GJB3, GJB6,
GP5, GRPEL1, ITGA10, CCAR1, BCL2L15, ZNF705D, DDX11L2, RPL36A, ANGPT4, PTPRR, CXCL5, GPR150, SLITRK2, TMC3, LINC-PINT, LRRTM3, ZFP37, RFPL3S, DNAH17, FNDC3B, TOX4, TIMM8B, GEMIN5, PIP, AMN,
MBLAC2, SERINC4, PNMA8A, GML, HR, VPS9D1, LOC100132658, CCL13, CDK3, ADGRG2, KIR2DS4, ZNF138, CD46, BCL6, KRTAP5-11, MIXL1, IGHG2, LOC100128364, C4orf33, MRPL36, TAPBPL, NCR1, DCD, CXCR3, IL19,
SEMA4B, TTC27, STRA6, LOC100130987, LCE1E, LCN8, GDNF, SLC5A11, ASMTL-AS1, MYOG, RPL24, TMEM150B, ALCAM, OSR1, SEBOX, LTB4R, RLN3, KCNJ4, HEY1, DPT, LINC00319, MYH4, PIK3R5, RAET1K, AFDN,
TMPRSS6, FAM222B, RHOD, KRTAP20-2, SRSF8, TPRX1, GDAP1, GAS2L1P2, ARL11, SERF1B, ANKRD20A9P, SMIM13, FBXW11, NCOR1P1, SPHKAP, LRRC25, OR3A3, ANKRD50, EEIG2, PRSS53, SVBP, TENM1, SOWAHA, FLJ34521, NAT8B,
PPIG, GPBP1, PANX2, ZNF280B, SSTR4, INTS6L, LINC00205, TAF9B, PEX26, STK11IP, GPR119, OR10A6, TM2D1, LBX2-AS1, GGT3P, C9orf57, DRC11, IQCF3, LAMC2, LOC441528, KRTAP4-3, CCL28, A4GALT, FUT2, SLC37A3,
NPW, PGBD2, OR1A2, TM9SF2, OCA2, MBD3L3, GIPR, HAGLR, KRTAP21-2, IFT74, MBD5, ARPC3P3, NPFFR1, CDC50B, AHR, CPNE6, LOC100294033, MCAT, RASD2, LTV1, CALR, PGK2, CST6, TTLL3, LUC7L3,
ZNF222, TNNC1, RPL23AP32, CLEC9A, WNK4, SAXO1, TTC16, FAT4, CLLU1-AS1, NCKAP1, TAS1R1, HMX1, LRP12, CEP57, DNAJC5G, RELCH, ATP5MC1P5, OSBP, SLC6A13, ZSWIM5, LY6D, ZNF80, UTP3, ZBTB5, ZFR2,
DEUP1, ZFP2, XAGE2, IRAK2, NKX6-3, TDG, CYP3A5, CEP162, HS6ST1, ZNF425, INS, CNTNAP2, MTIF2, HTR7, TBK1, DKKL1, PWWP3B, ANKRD20A3P, DSP, GNPNAT1, PIP5K1P1, ERRFI1, TENM4, PLLP, OR6W1P,
ATP2B2, LCE2A, PIGL, CFAP53, KCTD21, TEX44, ZNF320, OR10V1, WDR44, KIAA1210, MYF6, MTNR1A, AKR7A2P1, DND1, KIF18B, CPAP, ASB18, OR11H12, NOL6, VWA8, OR51F1, OR6X1, SPANXN5, OR14A16, FHIP2B,
NRG4, KRTAP10-2, OR4F3, MAFIP, ZNF519, PRDM4, ADAD2, NRTN, LOC100132062, SLC19A1, HKDC1, TTC39B, ITGAM, REG3G, RAB39A, EVX2, SPI1, RBM45, LOC113230, ZNF484, C1orf116, RAD18, IRGC, MAFA, ALPP,
KLK3, B3GNT6, ZNF616, NPCDR1, ADI1, ZBTB35, SACK1E, RTP2, USP54, OR1D4, ADAMTS5, KLHL11, ADGRD2, AP1M2, ZKSCAN5, ATF5, SLC5A10, ZNF407-AS1, LINC02076, RASGRP1, CC2D2B, AJAP1, PDE3B, ZNF525, STC1,
ZNF25, WDR81, COMP, MPC2, DDX20, RUFY2, RETN, TTTY13, TOGARAM2, LILRB5, MMP11, BCL7A, SLIRP, RSPH10B, ELFN2, DMWD, REG4, HMHB1, ZBTB48, RPL13AP17, HOXD11, DDX4, GGTLC2, SLC5A1, SEM1,
ID2, ZNF571, SPATA46, TSHB, SEMA3B, PABPC1P2, WDR7, H2BW2, TFAP2E, HDAC10, KRT83, BCLAF3, LOC341378, TBC1D20, ZNF10, CSTL1, TOP2B, INSL4, KRTAP2-3, MYL2, CCDC6, MAMSTR, MATN1-AS1, DAPP1, PTPN14,
SPINK2, ZKSCAN3, ATP2C2, GATA4, SYT8, ARID5A, C9orf153, AQP10, ZNF841, FOXB2, UGT2B15, PATE2, CLINT1, SIGLEC17P, CFH, FSCN3, CACYBP, ZNF454, GPT, OR5H1, SCGB1A1, OR52R1, FIGLA, ARMC2, ANKRD19P,
FAM234A, LINC00313, PFKFB1, TMEM245, GNRH2, SPRR2G, OLMALINC, SIGIRR, RGS9BP, KRT9, OTUD7A, HMGB3, SMKR1, TPTE2P1, PPP2R3A, IBA57, LHB, ZSCAN20, SLC13A4, LINC00670, DONSON, DDI2, DEFB115, ZNF540, EVPL,
CRCT1, CAMK2N2, GABRB2, FLJ31715, RXFP1, JMY, ZNF705A, DCAF8L2, SIX1, SERPIND1, ABCA7, ZSCAN21, SPINK4, CABP5, GOPC, BPNT1, CR2, OR10W1, AAR2, LZIC, CHCHD1, GOLGA5, CDK19, NAXD, H19,
RAPGEF6, FAM120AOS, OR7G2, TBX15, ZNF550, RNASE2, PRSS54, ANKRD11, PNPLA7, CYP2A13, LGALS16, INTS4P2, RPS6KB1, ZNF397, RIPK4, PKN3, GPR158, TAAR2, GHRHR, RPGRIP1L, EIF5AL1, LIMS2, FAM138F, TRAPPC6B, CYP4Z1,
RPL17, HAND2, ZGLP1, EN1, TSPY1, EFCAB3, OR8H1, PLCXD2, CELF5, KRTAP12-3, RNF17, LRRC37A16P, PNPLA2, IL16, MYRF-AS1, C3P1, KRTCAP3, CT45A1, CDK9, ITIH6, LOC100132644, C8orf74, ADRB1, ZNF529, TMEM125,
CCDC174, MRPL52, KANSL1L, AGAP11, FLT3, RPL31P11, KDM8, LGALS12, LGALS9B, ESRP2, PARP2, ZNF181, BHLHE23, CTSE, ZBED8L, TSLIG1, SLC22A14, FAM201B, SPRR2E, FATE1, HTR3D, LAX1, LOC100129434, GGTLC1, P2RY4,
MCCD1, LHFPL6, IFNL2, WNT9B, NFYA, HCFC2, ATP7B, OR10A2, LGR5, ASB4, HMGA2, C22orf46P, TRAF6, CYP7A1, FMN2, RPL35A, RIMKLB, ARSI, PKD1, LINC01126, CYP46A1, GNAO1-AS1, OPN4, MYNN, MYL7,
LHFPL7, RBM19, ABCD2, TSPEAR-AS2, PRDM6, RERE, MS4A4A, OR51T1, OIT3, SPATA16, GZMM, LRRC31, IL12B, TXNL1, MUC3A, LYLDT1, TBC1D2, OR1G1, SPDYE5, PTRH2, NOBOX, CD2, C11ORF48, SLC16A14, NPR1,
GRIN2A, REG1B, SUSD6, NEMF, ZNF30, CYP2R1, CFHR3, ZP2, PRSS21, CNKSR2, GTPBP10, ZFAT, DNAJB7, C10orf62, SPATA45, KDF1, CLPSL2, DGCR5, PRG2, FAM220A, LOC100128816, IP6K3, RAB30, CRHR2, TAPBP,
DLEC1, PHF6, ACTR2, OR6N1, SOX30, USP16, S100A7, PFKFB2, B3GNT5, PODN, BTBD19, KRTAP4-6, CHCT1, RPL13AP20, FOXB1, SMG1P1, SEMG1, ZNF184, PTPRCAP, ALDH3A2, MCHR2-AS1, STAB2, LOC100130071, TMF1, CYP4F12,
TMPRSS11F, CDH2, CHMP1A, LUZP4, UBAP2L, EPS8L3, ZNF229, OR4D2, CLASP2, USP30-AS1, C16orf89, MAGEE2, VN1R5, LOC100132249, MYCBPAP, C5orf58, COX7A2, EPOR, SLC26A10P, UMOD, SRP19, CALHM3, CRB3, LCE2D, CDH12,
CASP16P, CES3, NAT16, UBR1, IQCF6, AZGP1, F13A1, NPVF, KRTAP17-1, OGN, LINC02870, CNFN, GCM1, SIGLEC5, KRTAP19-1, AFDN-DT, HMX3, CCDC78, PSMA3-AS1, PET100, CCT8L2, SLC35E2B, CSE1L, SMIM8, STARD5,
WFDC10A, PDXDC2P, OR1D2, CYP2F1, EML6, SERPINA4, NXF5, RFTN1, TRIP4, SFN, TRIM24, WFDC12, TMEM182, COL6A5, INTS13, UNC93B5, PITX3, UBASH3B, GPHB5, OR56B1, LINC01278, ZNF692, ZNF354A, ATP1A3, OR52A1,
RNF181, MAGEB2, SMCR8, NOL4, ZNF814, SIAH2, MROH1, ADAMTS3, SLC4A1AP, ST8SIA6, TSPYL6, MAP3K11, NXF3, KLF14, SLC35G5, RPF2, HIPK1, ENTPD7, OR8J3, PAGE4, KLHL33, FAM228B, SIGLEC6, MARK1, ZNF420,
PDGFRL, GFRAL, GDF5, COL24A1, ARNT2, SMOC2, LDB3, EMC3-AS1, FTMT, PITPNB, ALX4, H4C2, SPATA31D3, LOC646670, KIAA1549L, RIC3, KLHDC7A, LINC00239, HPF1, POMC, NOXO1, CD200R1, RGS8, TAF1C, H3-4,
SMC6, BAGE3, ZG16B, COL1A1, LINC00917, SLC6A6, SCRN3, TMEM179, KLHL20, SLC6A16, C16orf90, UQCRHP2, GOLGA8IP, OR2T27, DEFB103B, OR51B5, LINC00852, ZFP14, ACP5, ZNF816, CCDC70, LCE1F, GGT1, BMS1P1, SLC10A5,
GRK1, IFNA1, SLC5A3, PNPLA1, APOC4, OR8B2, LY96, CEP78, ANKRD20A12P, ZNF781, STK10, TMEM174, CWC22, IER3, TEKT3, CLLU1, SLC18A2, SPATA3, COL8A1, RPAIN, KDM4D, USP17L25, HTR6, GNPTAB, ADGRL3,
ARL14EP, MR1, AZU1, SEC24D, SCGB2A2, MPHOSPH8, CLUL1, LARP1B, OPN1MW, MOGAT2, H4C7, LOC100131785, GARIN1A, MIOX, KRT35, LRRIQ1, ZBTB21, HPGD, AMY1B, TSHZ3, PLA2G1B, EOLA1-DT, LYVE1, URI1, MDM4,
INA, LOC100130357, ERC2-IT1, LRRC37A17P, CHP2, KRTAP6-1, PRPF18, MEIG1, SUB1, ACCSL, ZMYM2, MS4A1, FMOD, TMEM181
